# Periapical abscess

Organism: Homo sapiens
Source: Enrichr library PheWeb 2019
Set type: genes mapped to variants associated with a trait
Resource: http://pheweb.sph.umich.edu/

Genes (14):
- CDH6 (cadherin 6)
- CELF2 (CUGBP Elav-like family member 2)
- CNTNAP2 (contactin associated protein 2)
- DSCAM (DS cell adhesion molecule)
- FANCL (FA complementation group L)
- IFTAP (intraflagellar transport associated protein)
- LHX4 (LIM homeobox 4)
- MAT2B (methionine adenosyltransferase 2 non-catalytic beta subunit)
- PDE6B (phosphodiesterase 6B)
- PTPRD (protein tyrosine phosphatase receptor type D)
- QSOX2 (quiescin sulfhydryl oxidase 2)
- SLC49A3 (solute carrier family 49 member 3)
- SPNS2 (SPNS lysolipid transporter 2, sphingosine-1-phosphate)
- SUCLG2 (succinate-CoA ligase GDP-forming subunit beta)
